GO term: icosanoid biosynthetic process
Species: Homo sapiens
Database: Gene Ontology annotations
Description: The chemical reactions and pathways resulting in the formation of icosanoids, any of a group of C20 polyunsaturated fatty acids.
Identifier: GO:0046456
Synonyms: eicosanoid biosynthesis; eicosanoid biosynthetic process; eoxin biosynthesis; eoxin synthesis; icosanoid anabolism; icosanoid biosynthesis
Parent terms: is a icosanoid metabolic process; is a carboxylic acid biosynthetic process
Child terms with annotated genes: leukotriene biosynthetic process (21); prostanoid biosynthetic process (20)
Aspect: biological process
Evidence codes: IBA biological aspect of ancestor; IDA direct assay; NAS non-traceable author statement; TAS traceable author statement

Genes annotated directly (9):
- NLRC4 (NLR family CARD domain containing 4): involved in, NAS PMID:22902502
- CASP1 (caspase 1): involved in, NAS PMID:22902502
- NAIP (NLR family apoptosis inhibitory protein): involved in, NAS PMID:22902502
- CYP4A22 (cytochrome P450 family 4 subfamily A member 22): involved in, IBA
- CYP2C8 (cytochrome P450 family 2 subfamily C member 8): involved in, IDA PMID:15766564
- PYCARD (PYD and CARD domain containing): involved in, NAS PMID:22902502
- CYP4A11 (cytochrome P450 family 4 subfamily A member 11): involved in, IBA
- CYP2C9 (cytochrome P450 family 2 subfamily C member 9): involved in, IDA PMID:15766564
- FADS1 (fatty acid desaturase 1): involved in, TAS PMID:10601301

Complexes and other annotated entities (1):
- NLRC4 inflammasome: involved in, NAS PMID:22902502

Further genes annotated to more specific terms (40):
AKR1C3, ALOX5, ALOX5AP, CAMP, CBR1, CD74, CTHRC1, DAGLB, GGT1, GGT2P, GGT3P, GGT5, GGT6, GGT7, GGTA1, GGTLC1, GGTLC2, GGTLC3, HPGDS, LTA4H, LTC4S, MGST2, MGST3, MIF, PLA2G10,
PLA2G1B, PLA2G4A, PLA2G5, PNPLA8, PRG3, PRXL2B, PTGDS, PTGES, PTGES2, PTGES3, PTGIS, PTGS1, PTGS2, SIGMAR1, TBXAS1
